IGKV2D-24 (Homo sapiens): relations recorded in curated interaction databases

IGKV2D-24 interacts with ZDHHC5 (IntAct) [PMID 31402609].